Organism: Homo sapiens
Source: CellMarker 2.0
Tissue: Peripheral blood
Condition: Multiple Myeloma

Marker genes (3):
- CD19 (CD19 molecule): experiment (PMID 19728762, 9827701)
- CD38 (CD38 molecule): experiment (PMID 19728762, 9257888, 9827701)
- SDC1 (syndecan 1): reported as CD138; experiment (PMID 19728762)

Cell type: Plasma cell, Peripheral blood, Multiple Myeloma
Cell Ontology: CL:0000786
Papers: Plasma cells in peripheral blood stem cell harvests from patients with multiple myeloma are predominantly polyclonal. Bone marrow transplantation 1997 (PMID 9257888) | Multiple myeloma cells and cells of the human osteoclast lineage share morphological and cell surface markers. Journal of cellular biochemistry 1998 (PMID 9827701) | Phenotype of plasma cells in multiple myeloma and monoclonal gammopathy of undetermined significance. Neoplasma 2009 (PMID 19728762)
